Organism: Pseudomonas aeruginosa PAO1
Source: Gene Ontology annotations
Aspect: molecular function
Evidence codes: EXP inferred from experiment; IBA biological aspect of ancestor; IEA electronic annotation; TAS traceable author statement

Genes annotated directly (1):
- proC: enables, EXP PMID:2107123; TAS PMID:8479442; IEA; IBA

GO term: pyrroline-5-carboxylate reductase activity
Catalysis of the reaction: L-proline + NADP+ = 1-pyrroline-5-carboxylate + NADPH + H+.
Identifier: GO:0004735
Parent terms: is a oxidoreductase activity, acting on the CH-NH group of donors, NAD or NADP as acceptor
